# HESX1 (HESX homeobox 1)

Organism: Homo sapiens
Source: ChEA3 tissue library, cervix
Content: genes co-expressed with the factor in samples of this tissue

Co-expressed genes (300):
ST13P19, SPATA9, AC090286.2, AP001258.5, RGPD4, LRRC37A14P, HTR3E, AC073464.11, OR6K4P, RP11-699A7.1, TXNP7, AC002486.2, RP11-560I19.2, PPP1R12BP1, CTD-2347I17.1, CCL3L1, RPL3P11, RP11-262M14.2, TRAV12-3, AK4P6, RPSAP1, HSPE1P18, SERPINI2, RP11-546B8.5, CYCSP20,
LRTM2, RPL23AP86, RP11-319C21.1, HSPD1P2, RP11-883G10.1, RP11-8P13.1, RPL36AP45, RPS18P1, SDHCP4, TRIM60, RPL12P8, RP4-799P18.5, RPL31P7, CR1L, CLPS, AC097523.1, FAM204BP, TWF1P1, ST13P11, GTF3AP2, YES1P1, RP11-555K12.1, RP11-759L5.2, RP11-367G18.2, UBA52P8,
HNRNPA1P21, ITPRID1, CTD-2036J7.1, HNRNPA3P10, KLKB1, RGS22, ERICH6B, CYP19A1, CD72, SCN4B, SLC51B, MYCT1, RSAD2, SYCP1, PPIAP23, RPL3P5, NT5C3A, CXCR3, CCL8, TRGV5, RPS12P18, RP11-114M5.1, RPL30P12, EFHC2, RPL5P17,
RP11-368M16.3, RPL5P22, RPL7P23, KLRF1, ETV7, RPL23AP59, TNFSF11, DEFB1, TXNP4, NCF1B, RPL21P110, AC091654.7, PTMAP8, RP4-682C21.2, RP11-91P24.1, RPL21P50, HMSD, EIF4A1P13, UGT1A7, C11orf65, RPL23AP38, APELA, TXNP3, SKP1P1, CPA6,
SPESP1, ASCL2, RPL21P42, RP11-383F6.1, CLDN14, SHC1P2, CXCL10, RP11-123M21.2, CTB-47B11.1, RP11-30B1.1, SERPINE3, ZSCAN12P1, ZG16, RP11-274E7.2, RP11-221H10.2, HNRNPA1P3, PACRG, CMKLR1, HSP90AB4P, SELE, RP11-218F4.2, HSPE1P7, AC015688.3, GOLGA8S, RAB6D,
P2RX3, RGSL1, RNASE3, RP13-582O9.6, PSME2P2, RP11-392P7.1, RP11-466F5.4, RP11-360D2.2, RPS12P21, BSPRY, CLIC4P1, HSP90AA2P, SLC22A1, CACYBPP2, GPR12, RPS3AP43, MTMR8, MTND6P18, FAR2P3, SNHG28, EEF1A1P17, PDZD9, AC073610.5, NT5C3AP1, WI2-1896O14.1,
OSCAR, PHKA1P1, RP11-113C12.2, RP11-548K23.11, RPL23AP74, AC006445.7, RP11-403P14.1, CLEC9A, BZW1P1, ZNF501, FANK1, EPSTI1, RPL23AP58, RPL23AP15, MAEL, RP3-393E18.1, OSTCP1, RP11-582E3.4, PRSS55, RP11-195B21.3, MSANTD1, AC074141.1, RP11-248J23.5, RP11-486A14.1, RP11-1074O12.1,
MROH8, CAVIN4, C2orf15, ZNF962P, BTLA, RP11-254B13.4, AC096649.1, TIGD3, RFTN1P1, RPL10P15, GIMAP5, CDH26, CYP21A2, SPATA1, POC1B-GALNT4, FTH1P16, WDR86, EIF3EP1, ZFAND2A, AF165138.7, RP11-366M4.2, PRMT8, RP11-153M3.1, FTH1P5, CCDC121,
TREML4, RPS15AP5, RPS3AP6, AGMO, RP11-624J6.2, RP11-346D6.4, RPL18AP16, RPL34P1, UGT2B15, UBBP2, A1CF, RP11-290L7.5, GBA3, DCHS2, ACHE, ONECUT3, KLF3P1, HMGN1P10, PCDHGB8P, RP3-423B22.5, RPL10AP3, LDLRAD1, GMPR, RP11-536C10.1, AC069154.4,
RPS27AP3, RP11-22C11.1, RP11-266I3.1, CEACAM3, MT1B, RP11-134E15.2, PGAM1P5, HSPA8P1, PLA2G2C, GBP4, AC138645.2, SPDYA, IFI27, KRTAP9-6, UBBP4, VAMP5, UNC79, SEPTIN4, PTMAP2, GS1-124K5.12, NKIRAS1, XXBAC-BCX360G3.2, XXBAC-BPG554J19.2, ARL14, RPS24P13,
IFNB1, HSPA6, IDO1, RP11-73B8.1, APOBEC3B, PDLIM1P4, PROX2, RP11-365F18.3, CATSPERE, CD38, GRM6, ZNF771, TNFRSF13B, CD300LD, CXCL11, IHO1, TNFSF10, RP1-89D4.1, RPS15AP40, TBX5, ZCWPW2, RP11-339A7.1, RPS7P10, RP11-234A1.1, RNASE2,
RP11-209A2.1, CD163L1, GIMAP6, SCN11A, CACYBP, KLK11, RAB39A, GBP1, ATP10A, ACTL11P, RPL21P13, TMEM217, CCL7, RP11-140L24.3, TXN, RPL6P21, ATF7IP2, FTH1P10, EEF1GP5, RPS18P13, AC007272.3, ERO1B, SNX10, PHOSPHO2, FTH1P12
